Organism: Homo sapiens
Source: miEAA, miRPathDB Reactome mature

microRNAs (4):
hsa-miR-140-5p, hsa-miR-433-3p, hsa-miR-4643, hsa-miR-7109-3p

microRNA set: FGFR2 ligand binding and activation
